Relations of Homo sapiens FBXO31 in curated interaction databases, through Pathway Commons

FBXO31 interacts with AKT1 (BioGRID) [PMID 29343641]; ATM (IntAct/DIP) [PMID 19412162]; C18orf21 (IntAct/BioGRID) [PMID 26496610]; CCND1 (IntAct/DIP/BioGRID) [PMID 19412162, 24085301, 24828503, 29279382]; CCNQ (IntAct/BioGRID) [PMID 26496610]; CDC20 (BioGRID) [PMID 29343641]; CDT1 (BioGRID) [PMID 24828503]; CEP170P1 (IntAct/BioGRID) [PMID 26496610]; CFL1 (BioGRID) [PMID 34839191]; COPS5 (IntAct/BioGRID) [PMID 21145461]; CTNNB1 (BioGRID) [PMID 33664230]; CUL1 (IntAct/DIP/BioGRID) [PMID 16357137, 19412162, 21145461, 23319600, 23469015, 26124108 and 4 more]; DNAJC19 (IntAct/BioGRID) [PMID 26496610]; EDRF1 (IntAct/BioGRID) [PMID 26496610]; EFR3A (IntAct/BioGRID) [PMID 26496610]; FAM98A (IntAct/BioGRID) [PMID 28514442]; FBXL20 (BioGRID) [PMID 34587475]; FOXM1 (BioGRID) [PMID 27568981]; FZR1 (BioGRID) [PMID 29343641]; GHR (BioGRID) [PMID 25505247]; HERC5 (BioGRID) [PMID 35671810]; HNF4A (BIND) [PMID 14988562]; MAP2K6 (BioGRID) [PMID 24936062]; MDM2 (BioGRID) [PMID 26124108]; MRPS27 (IntAct/BioGRID) [PMID 26496610].
FBXO31 interacts with MYC (BioGRID) [PMID 34706096]; MYH6 (IntAct/BioGRID) [PMID 26496610]; PARD6A (BioGRID) [PMID 23469015]; PDLIM1 (IntAct/BioGRID) [PMID 26496610]; PRPS1 (IntAct/BioGRID) [PMID 26496610]; QSER1 (IntAct/BioGRID) [PMID 26496610]; RBX1 (BioGRID) [PMID 16357137, 27568981, 33504946, 33961781]; RNF113A (BioGRID) [PMID 35819319]; SKP1 (IntAct/DIP/BioGRID) [PMID 16357137, 19412162, 22632967, 23469015, 27568981, 29279382 and 2 more]; SNAI1 (BioGRID) [PMID 29117943]; SNAI2 (BioGRID) [PMID 28500896]; STX3 (IntAct/BioGRID) [PMID 26496610]; STYX (IntAct/BioGRID) [PMID 28007894]; TNIP1 (BioGRID) [PMID 36898370]; USP53 (BioGRID) [PMID 33664230]; VIRMA (BioGRID) [PMID 29507755]; ZCCHC9 (IntAct/BioGRID) [PMID 26496610]; ZNF131 (BioGRID) [PMID 26841866]; ZRANB1 (BioGRID) [PMID 35944360].
FBXO31 is in a complex with CUL1 (IntAct/CORUM) [PMID 14681455, 15520277, 16357137, 26124108, 34445249, 35940557 and 1 more]; RBX1 (IntAct/CORUM) [PMID 14681455, 15520277, 16357137, 26124108, 34445249, 35940557 and 1 more]; SKP1 (IntAct/CORUM) [PMID 14681455, 15520277, 16357137, 26124108, 34445249, 35940557 and 1 more].